# congenital merosin-deficient muscular dystrophy 1A

Organism: Homo sapiens
Source: GenCC gene-disease validity submissions

Genes (1):
- LAMA2 (laminin subunit alpha 2): strong (autosomal recessive, Labcorp Genetics (formerly Invitae)) PMID:11938437 PMID:18700894; definitive (autosomal recessive, Myriad Women's Health); supportive (autosomal recessive, Orphanet) PMID:22675738 PMID:24223650; definitive (autosomal recessive, G2P) PMID:7550355 PMID:9158149

Identifier: MONDO:0011925
